GO term: synaptic signaling by nitric oxide
Species: Mus musculus
Database: Gene Ontology annotations
Description: Cell-cell signaling to or from a synapse, mediated by nitric oxide.
Identifier: GO:0099163
Parent terms: is a synaptic signaling
Child terms with annotated genes: trans-synaptic signaling by nitric oxide (1)
Aspect: biological process
Evidence codes: IDA direct assay; IMP mutant phenotype

Genes annotated directly (1):
- Nos1 (nitric oxide synthase 1, neuronal): involved in, IDA (occurs in calyx of Held) PMID:19038221; IMP (occurs in calyx of Held) PMID:19038221

Further genes annotated to more specific terms (1):
Gucy1a1
